# Glycyrrhetinic Acid

Organism: Homo sapiens
Source: Harmonizome dataset CTD Gene-Chemical Interactions
Set type: chemical
Association: gene-chemical associations by manual literature curation
Measurement: association by literature curation

Genes (12):
- NFE2L2 (NFE2 like bZIP transcription factor 2)
- AKR1C2 (aldo-keto reductase family 1 member C2)
- IL1B (interleukin 1 beta)
- HSD3B1 (hydroxy-delta-5-steroid dehydrogenase, 3 beta- and steroid delta-isomerase 1)
- CSF2 (colony stimulating factor 2)
- HRAS (HRas proto-oncogene, GTPase)
- AKR1C3 (aldo-keto reductase family 1 member C3)
- REN (renin)
- AKR1C4 (aldo-keto reductase family 1 member C4)
- AKR1C1 (aldo-keto reductase family 1 member C1)
- CYP1A2 (cytochrome P450 family 1 subfamily A member 2)
- CYP2E1 (cytochrome P450 family 2 subfamily E member 1)

Link: http://ctdbase.org/detail.go?type=chem&acc=D006034
